# microglial cell activation involved in immune response

Organism: Homo sapiens
Source: Gene Ontology annotations
Aspect: biological process
Evidence codes: IBA biological aspect of ancestor; IEA electronic annotation; ISS sequence or structural similarity; NAS non-traceable author statement

The change in morphology and behavior of a microglial cell resulting from exposure to a cytokine, chemokine, cellular ligand, or soluble factor, leading to the initiation or perpetuation of an immune response.

Genes annotated directly (8):
- CX3CR1 (C-X3-C motif chemokine receptor 1): involved in, ISS; IEA
- GRN (granulin precursor): involved in, ISS; IEA
- IL1B (interleukin 1 beta): involved in, NAS PMID:28534174
- IL1R1 (interleukin 1 receptor type 1): involved in, NAS PMID:28534174
- IL1RAP (interleukin 1 receptor accessory protein): involved in, NAS PMID:28534174
- IL33 (interleukin 33): involved in, IEA
- TREM2 (triggering receptor expressed on myeloid cells 2): involved in, ISS; IEA
- TYROBP (transmembrane immune signaling adaptor TYROBP): involved in, ISS; ISS (part of response to axon injury; occurs in microglial cell); IBA; IEA

Complexes and other annotated entities (1):
- Interleukin-1 beta ligand-membrane bound receptor type 1 complex: involved in, NAS PMID:28534174

Identifier: GO:0002282
Parent terms: is a microglial cell activation; is a macrophage activation involved in immune response
